Organism: Homo sapiens
Source: Harmonizome
Protein-protein interactions from low-throughput or high-throughput studies aggregated by Pathway Commons from the following databases: Reactome, NCI Pathways, PhosphoSite, HumanCyc, HPRD, PANTHER, DIP, BioGRID, IntAct, BIND, Transfac, MiRTarBase, Drugbank, Recon X, Comparative Toxicogenomics Database, and KEGG

UBD (PWWP2B; PWWP domain containing 2B.  (NCBI Entrez Gene Database, 170394))
APP, E2F1, ELAVL1 (FOXJ2; forkhead box J2.  (NCBI Entrez Gene Database, 55810))
CUL3, NUDC (WDR90; WD repeat domain 90.  (NCBI Entrez Gene Database, 197335))
BSCL2, CREB3, ELAVL1, NRF1 (TMEM19; transmembrane protein 19.  (NCBI Entrez Gene Database, 55266))
EGFR (SH3D21; SH3 domain containing 21.  (NCBI Entrez Gene Database, 79729))
APP, ATF6, BMF, UBC (NNMT; nicotinamide N-methyltransferase. N-methylation is one method by which drug and other xenobiotic compounds are metabolized by the liver. This gene encodes the protein responsible for this enzymatic activity which uses S-adenosyl methionine as the methyl donor. [provided by RefSeq, Jul 2008] (NCBI Entrez Gene Database, 4837))
CUL4B, CUL5, ELAVL1, UBC (DPY19L4; dpy-19-like 4 (C. elegans).  (NCBI Entrez Gene Database, 286148))
TLE5, APP, EYA1, EYA3, HNF4A, TLE1 (SIX2; SIX homeobox 2. This gene is a member of the vertebrate gene family which encode proteins homologous to the Drosophila 'sine oculis' homeobox protein. The encoded protein is a transcription factor which, like other members of this gene family, may be involved in limb or eye development. [provided by RefSeq, Dec 2008] (NCBI Entrez Gene Database, 10736))
TERF2IP, TINF2 (SCRN2; secernin 2.  (NCBI Entrez Gene Database, 90507))
CACNA1A (SRRM4; serine/arginine repetitive matrix 4. SRRM4 promotes alternative splicing and inclusion of neural-specific exons in target mRNAs (Calarco et al., 2009 [PubMed 19737518]).[supplied by OMIM, Oct 2009] (NCBI Entrez Gene Database, 84530))
AR, GRB2, KIT, MET, NRF1 (SHC4; SHC (Src homology 2 domain containing) family, member 4.  (NCBI Entrez Gene Database, 399694))
PCBD1, PRKACA, QDPR, RPS24 (PAH; phenylalanine hydroxylase. PAH encodes the enzyme phenylalanine hydroxylase that is the rate-limiting step in phenylalanine catabolism. Deficiency of this enzyme activity results in the autosomal recessive disorder phenylketonuria. [provided by RefSeq, Jul 2008] (NCBI Entrez Gene Database, 5053))
ARFGEF3, BAG6, FEZ1, MEP1A, PTH1R, PTH2R (PTH; parathyroid hormone. The protein encoded by this gene is a hormone secreted by parathyroid cells. This hormone elevates blood Ca2+ level by dissolving the salts in bone and preventing their renal excretion. Defects in this gene are a cause of familial isolated hypoparathyroidism (FIH). [provided by RefSeq, Jul 2008] (NCBI Entrez Gene Database, 5741))
ALG2, COPS5, HNF4A, HNRNPD, TP53, WWOX (SHISA5; shisa family member 5. This gene encodes a member of the shisa family. The encoded protein is localized to the endoplasmic reticulum, and together with p53 induces apoptosis in a caspase-dependent manner. Alternative splicing results in multiple transcript variants. [provided by RefSeq, Jan 2013] (NCBI Entrez Gene Database, 51246))
PTH2R (PTH2; parathyroid hormone 2. TIP39 is related to parathyroid hormone (PTH; MIM 168450) and PTH-related protein (PTHRP; MIM 168470) and is a ligand for PTH receptor-2 (PTHR2; MIM 601469) (John et al., 2002 [PubMed 11861531]).[supplied by OMIM, Mar 2008] (NCBI Entrez Gene Database, 113091))
SYT14 (SYT16; synaptotagmin XVI.  (NCBI Entrez Gene Database, 83851))
AP2A1, NSF, SNAP25, SYNCRIP, SYT5 (SYT3; synaptotagmin III.  (NCBI Entrez Gene Database, 84258))
LNX2 (SHISA2; shisa family member 2.  (NCBI Entrez Gene Database, 387914))
CSNK1A1, SNAP25, SYNCRIP, TRPV1, TUBB (SYT9; synaptotagmin IX.  (NCBI Entrez Gene Database, 143425))
A2M, ALB, APOA1, APOA2, APOE, EXOSC10 (LCAT; lecithin-cholesterol acyltransferase. This gene encodes the extracellular cholesterol esterifying enzyme, lecithin-cholesterol acyltransferase. The esterification of cholesterol is required for cholesterol transport. Mutations in this gene have been found to cause fish-eye disease as well as LCAT deficiency. [provided by RefSeq, Jul 2008] (NCBI Entrez Gene Database, 3931))
MTOR, NRF1, SETDB1, UBC (DAP; death-associated protein. This gene encodes a basic, proline-rich, 15-kD protein. The protein acts as a positive mediator of programmed cell death that is induced by interferon-gamma. Alternatively spliced transcript variants encoding distinct isoforms have been found for this gene. [provided by RefSeq, May 2014] (NCBI Entrez Gene Database, 1611))
SFN (SHROOM1; shroom family member 1. SHROOM family members play diverse roles in the development of the nervous system and other tissues (Hagens et al., 2006 [PubMed 16615870]).[supplied by OMIM, Mar 2008] (NCBI Entrez Gene Database, 134549))
CX3CR1, GRK6 (CX3CL1; chemokine (C-X3-C motif) ligand 1.  (NCBI Entrez Gene Database, 6376))
APP, MAPT (TTLL6; tubulin tyrosine ligase-like family member 6.  (NCBI Entrez Gene Database, 284076))
LRP5, RXRB, WNT3A (APCDD1; adenomatosis polyposis coli down-regulated 1. This locus encodes an inhibitor of the Wnt signaling pathway. Mutations at this locus have been associated with hereditary hypotrichosis simplex. Increased expression of this gene may also be associated with colorectal carcinogenesis.[provided by RefSeq, Sep 2010] (NCBI Entrez Gene Database, 147495))
UBC (KIAA1211; KIAA1211.  (NCBI Entrez Gene Database, 57482))
DRD2, DRD3, DRD4 (CLIC6; chloride intracellular channel 6. This gene encodes a member of the chloride intracellular channel family of proteins. The gene is part of a large triplicated region found on chromosomes 1, 6, and 21. An alternatively spliced transcript variant has been described, but its biological validity has not been determined. [provided by RefSeq, Jul 2008] (NCBI Entrez Gene Database, 54102))
ARNT, ARNT2, BMAL1 (NPAS4; neuronal PAS domain protein 4. NXF is a member of the basic helix-loop-helix-PER (MIM 602260)-ARNT (MIM 126110)-SIM (see SIM2; MIM 600892) (bHLH-PAS) class of transcriptional regulators, which are involved in a wide range of physiologic and developmental events (Ooe et al., 2004 [PubMed 14701734]).[supplied by OMIM, Mar 2008] (NCBI Entrez Gene Database, 266743))
NRF1, UBC (SYS1; Sys1 golgi trafficking protein. SYS1 forms a complex with ADP-ribosylation factor-related protein ARFRP1 (MIM 604699) and targets ARFRP1 to the Golgi apparatus (Behnia et al., 2004 [PubMed 15077113]).[supplied by OMIM, Aug 2009] (NCBI Entrez Gene Database, 90196))
NRF1 (CCNJL; cyclin J-like.  (NCBI Entrez Gene Database, 79616))

Collection: Pathway Commons Protein-Protein Interactions
